# GOBP_ORGAN_OR_TISSUE_SPECIFIC_IMMUNE_RESPONSE

Organism: Mus musculus
Source: MSigDB 2026.2.Mm, GO biological process

organ or tissue specific immune response

Members (55):
- 6030468B19Rik (RIKEN cDNA 6030468B19 gene)
- Apoa4 (apolipoprotein A-IV)
- Bpifb1 (BPI fold containing family B, member 1)
- Camp (cathelicidin antimicrobial peptide)
- Cd160 (CD160 antigen)
- Cfh (complement component factor h)
- Cldn2 (claudin 2)
- Defb1 (defensin beta 1)
- Defb10 (defensin beta 10)
- Defb11 (defensin beta 11)
- Defb2 (defensin beta 2)
- Defb37 (defensin beta 37)
- Defb38 (defensin beta 38)
- Defb39 (defensin beta 39)
- Defb40 (defensin beta 40)
- Defb9 (defensin beta 9)
- Ear1 (eosinophil-associated, ribonuclease A family, member 1)
- Ear10 (eosinophil-associated, ribonuclease A family, member 10)
- Ear14 (eosinophil-associated, ribonuclease A family, member 14)
- Ear2 (eosinophil-associated, ribonuclease A family, member 2)
- Ear6 (eosinophil-associated, ribonuclease A family, member 6)
- Epg5 (ectopic P-granules 5 autophagy tethering factor)
- Fau (FAU ubiquitin like and ribosomal protein S30 fusion)
- Ffar2 (free fatty acid receptor 2)
- Ffar3 (free fatty acid receptor 3)
- Gp2 (glycoprotein 2 zymogen granule membrane)
- H2bc12 (H2B clustered histone 12)
- H2bc14 (H2B clustered histone 14)
- H2bc18 (H2B clustered histone 18)
- H2bc21 (H2B clustered histone 21)
- H2bc22 (H2B clustered histone 22)
- H2bc26 (H2B clustered histone 26)
- H2bc27 (H2B clustered histone 27)
- H2bc3 (H2B clustered histone 3)
- H2bc9 (H2B clustered histone 9)
- Ifnl2 (interferon lambda 2)
- Ifnlr1 (interferon lambda receptor 1)
- Igha (immunoglobulin heavy constant alpha)
- Il4 (interleukin 4)
- Il6 (interleukin 6)
- Ltf (lactotransferrin)
- Nod2 (nucleotide-binding oligomerization domain containing 2)
- Otud7b (OTU domain containing 7B)
- Pigr (polymeric immunoglobulin receptor)
- Pla2g1b (phospholipase A2, group IB, pancreas)
- Prdm16 (PR domain containing 16)
- Rab17 (RAB17, member RAS oncogene family)
- Rnase2b (ribonuclease, RNase A family, 2B (liver, eosinophil-derived neurotoxin))
- Rorc (RAR-related orphan receptor gamma)
- Rpl39 (ribosomal protein L39)
- Sftpd (surfactant associated protein D)
- Trex1 (three prime repair exonuclease 1)
- Umod (uromodulin)
- Xcl1 (chemokine (C motif) ligand 1)
- Zbtb46 (zinc finger and BTB domain containing 46)

Exact source: GO:0002251
